# PAX6 (paired box 6)

Organism: Homo sapiens
Source: ChEA3 tissue library, retina
Content: genes co-expressed with the factor in samples of this tissue

Co-expressed genes (300):
CUX2, TMTC2, NWD2, PTPRO, PTPRD, CNR1, SOX2, ZNF662, TOX, ARHGAP21, ADGRL2, LRRN3, VASH2, ZNF117, SORCS1, PLXNC1, ARHGEF26, GRIA2, SCN3A, TRIM71, RIMS3, EPHA5, JAKMIP2, MAPK8, KIF5C,
ERV3-1, DTX4, SEMA6A, SCUBE3, TRIM24, PTF1A, RNF144A, SESTD1, TTC14, XPR1, FNBP1L, ZNF84, DMTF1, KIAA0408, ZC2HC1A, STOX2, FGFBP3, FOXN4, MYB, C2CD5, TFDP2, SENP7, HECTD2, KIDINS220, TMTC4,
RP11-248C1.3, SLC4A8, HNRNPDL, PURG, TIA1, ZNF300, PGM2L1, ZNF248, CCDC14, NCAM1, TRIM45, MEX3A, CAMK4, GTF2IP1, ZHX2, NAALAD2, POU3F2, CEP41, TENM4, WDR48, FZD5, GRIP1, LGR5, CCNA1, SRGAP3,
KCNMB4, FSTL4, STX7, PKIA, GNG2, AGPAT4, RP3-403A15.5, MAGI1, NKTR, CREBZF, MARCKS, PLPPR1, SFPQ, FYN, NR2E1, PDE7A, AIF1L, STMN1, RIMKLB, FGF9, THSD7A, ARGLU1, CHD4, PCGF3, ADAMTS18,
MAP3K7, RBM5, TNKS, RNPC3, ZFP62, WASF1, PLEKHG1, NSD3, PNISR, LGR4, TAC1, CELF2, NES, TUBA1A, TMEM178A, NHLRC3, TMEM169, ADGRA1, MSANTD3-TMEFF1, HNRNPH1, SCN2A, MTERF2, MAB21L1, CCDC39, CLVS1,
WDR19, TSTD2, DENND11, RCBTB2, DPY19L2, ZFTA, ZSWIM5, CDH20, POGZ, MEIS1, PCDHB15, KLF12, CD200, CLK1, PTMA, KMT5B, ENKUR, MOB3B, LRRTM2, ASXL3, RP11-213G2.5, SMIM18, C14orf39, HP1BP3, PRDM13,
REEP1, GTF2IP4, SNRPGP10, ANKRD10, RNF175, NEUROG2, ADGRB3, BHLHE22, NBPF12, DACH2, GREB1, DACH1, PGAP1, DLL1, FUT9, PPP1R14C, ANAPC4, PTCH1, KALRN, BARHL2, BCL7A, NASP, CASTOR3P, MARCKSL1, BCHE,
RBM4B, MVB12B, GPR161, CREB1, ZNF704, STAG3, P2RY12, OGA, MARCHF6, ZIC2, SULT1C4, UBXN2B, INPP5F, ZNF608, TMEM218, SF3B1, ST6GAL2, PSD2, STON1, DCLK1, BACH2, CBLN2, S1PR3, PLCH1, GLI3,
KLHL7, ZIC5, PHTF1, CALM2, ZNF22, ZNF711, CNIH2, FXYD6, RP11-488L18.6, ZC3H13, EPC2, SREK1, MTNR1A, CEP170, RIPOR2, DNMT3B, ASCL1, UBR5, SPAG17, CRACD, CGN, SPIN1, RBM17, ATAT1, CCDC88A,
CYP2C8, SLITRK5, CTC-278L1.1, KLHL14, SMARCAD1, CXXC4, ZIC3, FAM13C, CCDC34, CPSF6, SMAD9, EPM2AIP1, LSM11, RNF38, ZKSCAN1, PPIEL, PCDH19, MACROH2A2, NAA40, KIT, FAM13B, GTF2IRD2B, C2orf68, SLIT2, ZBTB10,
SLC25A27, ZSCAN9, CASD1, AGAP4, DCLK2, RP11-798K23.5, MAP1B, NAA16, CCNT2, PAN3, WDR27, MAGEE2, HNRNPA1, MTERF4, CPAP, VANGL2, KIAA1549, SOX4, CXCR4, SKIDA1, SLC7A3, NPY5R, GPM6A, LRFN5, NOVA1,
CD24, TEKT2, ELAVL2, UBXN7, MED28, GSK3B, ATL1, C8orf44, FUBP1, TFAP2D, NEK3, SSBP2, UHRF2, MIR1915HG, COL2A1, REV1, PLEKHA8, NCAN, FAM76B, TRIM67, MAPK10, NDST4, PTPRZ1, ZNF311, ADAM1A
